Organism: Homo sapiens
Source: Enrichr library PFOCR Pathways 2023
Set type: genes read from a pathway figure of a published paper
Resource: https://pfocr.wikipathways.org/

Genes (18):
AMOTL2, AREG, BIRC5, CCN1, CCN2, CDH1, JAG1, LATS1, LATS2, NF2, NOTCH2, PARG, PATJ, SCRIB, SNAI2, SOX2, TBX5, VGLL4

Gene list: PMC4654680 F1
Study: PMC4654680
